Disease: Pelger-Huet anomaly
Species: Drosophila melanogaster
Database: Alliance of Genome Resources disease annotations
Description: A hematopoietic system disease characterized by white blood cells with unusually shaped nuclei that has material basis in heterozygous mutation in LBR on chromosome 1q42.12.
Identifier: DOID:9631
Synonyms: ovoid neutrophil nuclei, developmental delay, epilepsy and skeletal abnormalities; Pelger-Huet nuclear anomaly; Pelger-Huët anomaly; Pelger-Huët nuclear anomaly; PHA; pseudo Pelger-Huet anomaly
Parent terms: is a autosomal dominant disease; is a leukocyte disease
Evidence codes: IEA electronic annotation

Associated genes (1):
- LBR (Lamin B receptor): implicated via orthology, IEA based on LBR (Hsa), Lbr (Mmu); IEA based on LBR (Hsa)
